Organism: Homo sapiens
Source: KEA3, PhosphoSitePlus 2021 library
Content: substrates from PhosphoSitePlus

Substrates (12):
- PTK2 (protein tyrosine kinase 2)
- ALOX5 (arachidonate 5-lipoxygenase)
- ERBB2 (erb-b2 receptor tyrosine kinase 2)
- NPHS1 (NPHS1 adhesion molecule, nephrin)
- CDKN1B (cyclin dependent kinase inhibitor 1B)
- CDC37 (cell division cycle 37, HSP90 cochaperone)
- WBP2 (WW domain binding protein 2)
- ETS1 (ETS proto-oncogene 1, transcription factor)
- SOCS1 (suppressor of cytokine signaling 1)
- NFE2L2 (NFE2 like bZIP transcription factor 2)
- CDK4 (cyclin dependent kinase 4)
- DPYSL2 (dihydropyrimidinase like 2)

Kinase: YES1 (YES proto-oncogene 1, Src family tyrosine kinase)
